Organism: Homo sapiens
Source: MSigDB 2026.2.Hs, GO cellular component

Members (8):
- COA8 (cytochrome c oxidase assembly factor 8)
- DNAJC19 (DnaJ heat shock protein family (Hsp40) member C19)
- NOA1 (nitric oxide associated 1)
- BDH1 (3-hydroxybutyrate dehydrogenase 1)
- NDUFAF5 (NADH:ubiquinone oxidoreductase complex assembly factor 5)
- DMD (dystrophin)
- AMBP (alpha-1-microglobulin/bikunin precursor)
- PAM16 (presequence translocase associated motor 16)

Set: GOCC_MATRIX_SIDE_OF_MITOCHONDRIAL_INNER_MEMBRANE
matrix side of mitochondrial inner membrane
Exact source: GO:0099617
